Curated Gene Ontology annotations of one organism
Evidence codes: ISS sequence or structural similarity

C-C chemokine receptor activity (molecular function, GO:0016493)
- CCR5 (C-C chemokine receptor type 5): enables, ISS

copper ion binding (molecular function, GO:0005507)
- PRNP (Major prion protein): enables, ISS

Golgi apparatus (cellular component, GO:0005794)
- PRNP: located in, ISS

external side of plasma membrane (cellular component, GO:0009897)
- CCR5: located in, ISS

membrane raft (cellular component, GO:0045121)
- PRNP: colocalizes with, ISS

mitochondrial inner membrane (cellular component, GO:0005743)
- COX4I1 (Cytochrome c oxidase subunit 4 isoform 1, mitochondrial): located in, ISS

plasma membrane (cellular component, GO:0005886)
- MC1R (Melanocyte-stimulating hormone receptor): located in, ISS
- PRNP: located in, ISS
- CCR5: located in, ISS

Organism: Mandrillus sphinx
